Organism: Rattus norvegicus
Source: Alliance of Genome Resources disease annotations
Evidence codes: IEA electronic annotation

Associated genes (1):
- Copg1 (coat protein complex I subunit gamma 1): implicated via orthology, IEA based on COPG1 (Hsa)

Disease: immunodeficiency 128
A T cell, B cell, and NK cell deficiency that is characterized by the onset of recurrent bacterial and viral infections in the first year of life and that has material basis in homozygous mutation in the COPG1 gene on chromosome 3q21.
Identifier: DOID:0061093
Synonyms: IMD128
Parent terms: is a autosomal recessive disease; is a T cell, B cell, and NK cell deficiency
